# FORMESTANE

Organism: Homo sapiens
Source: DGIdb

Targets (4):
- TARDBP (TAR DNA binding protein): DTC
- CYP1B1 (cytochrome P450 family 1 subfamily B member 1): NCI
- AR (androgen receptor): DTC
- CYP19A1 (cytochrome P450 family 19 subfamily A member 1): NCI
